Organism: Homo sapiens
Source: miEAA, miRTarBase mature

microRNAs (1):
- hsa-miR-124-3p

microRNA set: TRPV3
